abnormal glomus morphology
Xenopus laevis, Xenbase phenotype annotations

Any unspecified morphological anomaly of the glomus, such as, for example, abnormal shape or colour.

Identifier: XPO:0102040
Synonyms: abnormal morphology of glomus

Genes whose perturbation gives this phenotype (2):
- ssbp2.L (single-stranded DNA binding protein 2 L homeolog): morpholino injection PMID:37794075
- ssbp2.S (single-stranded DNA binding protein 2 S homeolog): morpholino injection PMID:37794075
